Structure: VB7
Species: Caenorhabditis elegans
Database: WormBase anatomy annotations
Description: Ventral cord motor neuron, innervates ventral body muscles
Identifier: WBbt:0004631
Parent terms: is a ventral cord neuron; is a VB neuron

Genes expressed here (18):
- ace-2 (Carboxylic ester hydrolase): WBPaper00049020
- acr-2 (Acetylcholine receptor subunit beta-type acr-2): WBPaper00060815
- acr-5 (Acetylcholine receptor subunit alpha-type acr-5): WBPaper00060815
- bnc-1 (Basonuclin zinc finger protein homolog): WBPaper00051453 | enriched, WBPaper00061651; WBPaper00066550
- ceh-12 (Homeobox domain-containing protein;Homeobox protein ceh-12): WBPaper00029115; WBPaper00060123 | enriched, WBPaper00061651
- cfi-1 (AT-rich interactive domain-containing protein cfi-1): WBPaper00051453 | enriched, WBPaper00066550
- cho-1 (High-affinity choline transporter 1): WBPaper00049020
- dbl-1 (Protein dbl-1): WBPaper00003401
- del-1 (Amiloride-sensitive sodium channel subunit alpha;Degenerin del-1): WBPaper00051453 | enriched, WBPaper00066550
- exc-7 (RRM domain-containing protein): WBPaper00058767 | enriched, WBPaper00061651; WBPaper00066550
- flp-3 (TPLGTMRF-amide): WBPaper00060815
- lin-39 (Homeobox protein lin-39): WBPaper00059042; WBPaper00060123; WBPaper00062521 | enriched, WBPaper00066550
- lin-41 (Protein lin-41): WBPaper00061922
- nmgp-1 (Neuronal Membrane GlycoProtein): WBPaper00062210
- pag-3 (Zinc finger protein GFI1 homolog pag-3): WBPaper00002800; WBPaper00005229
- unc-17 (Vesicular acetylcholine transporter unc-17): WBPaper00049020 | enriched, WBPaper00061651; WBPaper00066550
- unc-3 (Transcription factor unc-3): WBPaper00059042
- unc-6 (Netrin unc-6): WBPaper00002378 | enriched, WBPaper00066550

Genes expressed here: WBPaper00060123 (20):
- zfh-2 (Zinc Finger and Homeobox;Zinc finger homeobox protein 4;Zinc finger protein)
- ceh-89 (Homeodomain-only protein)
- ceh-82 (Homeobox domain-containing protein)
- ceh-58 (Homeobox domain-containing protein)
- unc-62 (Homeobox protein unc-62)
- ceh-44 (Homeobox protein cut-like ceh-44)
- nsy-7 (Transcription factor nsy-7)
- ceh-18 (Homeobox protein ceh-18;POU domain protein)
- ceh-30 (Homeobox protein ceh-30)
- ceh-38 (Homeobox protein ceh-38;One cut domain family member)
- mab-5 (Homeobox protein mab-5)
- ceh-74 (Homeobox domain-containing protein)
- ceh-100 (Homeobox domain-containing protein)
- ceh-39 (Homeobox protein ceh-39)
- ceh-48 (One cut domain family member)
- ceh-88 (Homeobox domain-containing protein)
- ceh-41 (Homeobox domain-containing protein)
- ceh-20 (Homeobox protein ceh-20)
- ceh-21 (Homeobox protein ceh-21)
- vab-3 (Paired box protein 6 homolog)

Genes expressed here: enriched, WBPaper00061651 (145):
- nra-1 (Nicotinic receptor-associated protein 1)
- oig-5 (Ig-like domain-containing protein)
- his-72 (Histone H3.3 type 2)
- cdka-1 (Cyclin-dependent kinase 5 activator 1)
- tbb-2 (Tubulin beta-2 chain)
- hsp-3 (Heat shock 70 kDa protein C)
- T19C3.3 (uncharacterized protein)
- tpi-1 (Triosephosphate isomerase)
- unc-76 (MitMem_reg domain-containing protein;UNC-76)
- pdi-3 (Protein disulfide-isomerase)
- enol-1 (Enolase)
- K09F6.9 (Major sperm protein)
- F53C3.6 (CX domain-containing protein)
- cgp-1 (GTP-binding protein cgp-1;GTP_EFTU_D3 domain-containing protein)
- F53C3.4 (CX domain-containing protein)
- linc-7 (ncRNA)
- C37C3.2 (Eukaryotic translation initiation factor 5)
- F54E4.4 (ShKT domain-containing protein)
- F58B3.6 (Interferon-related developmental regulator N-terminal domain-containing protein)
- F45E1.1 (KfrA_N domain-containing protein)
- aqp-7 (Aquaporin-9)
- rop-1 (RNA-binding protein RO60)
- hsp-90 (Heat shock protein 90)
- zig-8 (Zwei Ig domain protein zig-8)
- T28D6.5 (CUB domain-containing protein)
- lgg-1 (Protein lgg-1)
- ZC155.2 (Histone H2A/H2B/H3 domain-containing protein)
- ssb-1 (Lupus La protein)
- tba-2 (Tubulin alpha-2 chain)
- tos-1 (Target Of Splicing)
- clip-1 (CAP-Gly domain-containing linker protein 1 homolog)
- rab-3 (Ras-related protein Rab-3)
- C30E1.9 (ncRNA)
- let-70 (Ubiquitin-conjugating enzyme E2 2)
- lep-5 (ncRNA)
- gpd-2 (Glyceraldehyde-3-phosphate dehydrogenase 2)
- snap-1 (Alpha-soluble NSF attachment protein;C2H2-type domain-containing protein)
- Y119C1B.3 (Transmembrane protein 26)
- unc-116 (Kinesin heavy chain)
- nssp-78 (Accessory protein 7b;Zf-C5HC2 domain-containing protein)
- nssp-12 (Neuropeptide-Like Protein)
- cpx-1 (Putative complexin-1)
- ric-4 (Synaptosomal-associated protein)
- unc-44 (AO66 ankyrin;Ankyrin-2;Trans-sialidase;UNC-44;ZU5 domain-containing protein)
- mdh-1 (Malate dehydrogenase, cytoplasmic)
- eat-6 (Sodium/potassium-transporting ATPase subunit alpha)
- hxk-1 (Phosphotransferase)
- sod-4 (Extracellular superoxide dismutase;Superoxide dismutase)
- MTCE.7
- hsp-16.2 (Heat shock protein hsp-16.2;SHSP domain-containing protein)
- ran-1 (GTP-binding nuclear protein ran-1)
- slfl-5 (Tr-type G domain-containing protein)
- C53C7.5 (pseudo)
- pygl-1 (Alpha-1,4 glucan phosphorylase)
- dars-1 (Aspartate--tRNA ligase, cytoplasmic)
- unc-108 (Ras-related protein Rab-2)
- hsp-110 (Heat shock protein 110)
- scp-1 (Sterol regulatory element-binding protein cleavage-activating protein;WD_REPEATS_REGION domain-containing protein)
- aip-1 (AN1-type domain-containing protein)
- F14B4.1 (EGF-like domain-containing protein)
- Y55B1BR.6 (Ovule protein)
- ubq-1 (Ubiquitin-related)
- F17C11.11 (uncharacterized protein)
- chdp-1 (Calponin homology domain-containing protein)
- zip-2 (Transcription factor zip-2)
- dhs-17 (Retinol dehydrogenase 14)
- nanp-1 (Phosphoglycolate phosphatase)
- F26H9.5 (putative phosphoserine aminotransferase)
- cka-2 (Choline kinase A2)
- hsp-4 (Endoplasmic reticulum chaperone BiP homolog;Heat shock 70 kDa protein D)
- rplp-0 (Large ribosomal subunit protein uL10)
- ubql-1 (Ubiquilin)
- azin-1 (AntiZyme INhibitor;Antizyme inhibitor 1;BRCA1)
- txt-13 (transcellular chaperone signaling (x)cross tissue)
- mbf-1 (HTH cro/C1-type domain-containing protein)
- mec-1 (BPTI/Kunitz inhibitor domain-containing protein;CRE-MEC-1 protein;Papilin)
- pdi-6 (Protein disulfide-isomerase A6 homolog)
- blos-2 (Biogenesis of lysosome-related organelles complex 1 subunit 2)
- eef-1A.2 (Elongation factor 1-alpha)
- nssp-21 (neuronal small secreted protein)
- frm-1 (Moesin/ezrin/radixin homolog 1)
- hmg-1.1 (HMG box domain-containing protein)
- ldh-1 (L-lactate dehydrogenase)
- vps-60 (Charged multivesicular body protein 5)
- pan-1 (P-granule-associated novel protein 1)
- ftt-2 (14-3-3 domain-containing protein;14-3-3-like protein 2)
- flp-9 (KPSFVRF-amide 2)
- par-5 (14-3-3 domain-containing protein;14-3-3-like protein 1)
- ZK287.1 (CRC domain-containing protein)
- pck-1 (Phosphoenolpyruvate carboxykinase)
- acly-1 (putative ATP-citrate synthase)
- twk-48 (Potassium channel domain-containing protein)
- K09F6.13 (Nuclear receptor domain-containing protein)
- pgk-1 (putative phosphoglycerate kinase)
- Y53F4B.14 (Protein PET100 homolog, mitochondrial;TPX2 domain-containing protein)
- cebp-1 (CCAAT/enhancer-binding protein homolog 1)
- Y53F4B.51 (uncharacterized protein)
- aldo-1 (Fructose-bisphosphate aldolase 1)
- K09F6.10 (DNA-directed DNA polymerase)
- F08G5.3 (BMERB domain-containing protein;Mnd1 domain-containing protein)
- hsp-16.11 (Heat shock protein Hsp-16.1/Hsp-16.11)
- rilp-1 (RILP-like protein 1)
- flp-18 (SVPGVLRF-amide 3)
- spc-1 (Spectrin alpha chain)
- hil-2 (Histone H1.2)
- xbp-1 (X-box-binding protein 1)
- F22B5.4 (Mitochondrial cytochrome c oxidase subunit VIa)
- lec-3 (32 kDa beta-galactoside-binding lectin lec-3;Galectin;gaLECtin)
- ipgm-1 (2,3-bisphosphoglycerate-independent phosphoglycerate mutase)
- drap-1 (Transcription factor CBF/NF-Y/archaeal histone domain-containing protein)
- mec-12 (Detyrosinated tubulin alpha-3 chain)
- hil-3 (Histone H1.3)
- mdt-26 (TFIIS N-terminal domain-containing protein)
- unc-80 (Protein unc-80)
- oaz-1 (Ornithine decarboxylase antizyme)
- tent-5 (polynucleotide adenylyltransferase)
- dnj-13 (DnaJ homolog subfamily B member 13)
- hsp-16.41 (Heat shock protein Hsp-16.41)
- ttll-12 (Tubulin--tyrosine ligase-like protein 12)
- twk-29 (Potassium channel domain-containing protein)
- F40A3.4 (Envelope glycoprotein N)
- unc-69 (Short coiled-coil protein;Short coiled-coil protein homolog)
- T01C1.4 (Ovule protein)
- ND6 (NADH dehydrogenase subunit 6)
- C01C4.3 (Protein kinase domain-containing protein;Putative serine/threonine-protein kinase C01C4.3)
- F08D12.12 (RING-type domain-containing protein)
- Y43F8B.2 (GSKIP domain-containing protein)
- C24A3.2 (Neuropeptide-like peptide 36)
- fat-1 (Omega-3 fatty acid desaturase fat-1)
- R107.5 (uncharacterized protein)
- crt-1 (Calreticulin)
- soem-1 (Protein soem-1)
- M04F3.4 (EF-hand domain-containing protein)
- pab-2 (Polyadenylate-binding protein)
- mvk-1 (GHMP kinase C-terminal domain-containing protein)
- K07C11.7 (Calcineurin-like phosphoesterase domain-containing protein;UPF0046 protein K07C11.7)
- kpc-1 (Furin-like protease kpc-1)
- glb-22 (GLOBIN domain-containing protein;Globin domain-containing protein)
- hsp-1 (Heat shock protein hsp-1)
- ccb-1 (Guanylate kinase/L-type calcium channel beta subunit domain-containing protein)
- gem-4 (Nicotinic receptor-associated protein 1)
- F41B4.3 (Proteobacterial sortase system OmpA family protein)
- unc-1 (Band 7 domain-containing protein;Protein unc-1)
- flp-11 (SPLDEEDFAPESPLQ-amide)
- C05C12.6 (uncharacterized protein)

Genes expressed here: enriched, WBPaper00061651; WBPaper00066550 (50):
hsp-70, gar-2, W02C12.2, dmsr-2, tsp-7, F38B6.17, twk-43, VM106R.1, nlp-15, twk-49, jnk-1, F35A5.8, his-24, cle-1, mihp-1, ZK622.5, twk-46, C13A2.12, twk-30, nlp-21, dap-1, W05H12.1, unc-41, F47D12.3, C35B1.2,
snt-1, hex-1, lgc-31, nrx-1, unc-13, F38B6.2, vnut-1, F43C9.2, F55C12.4, nlp-58, snb-1, DH11.5, lin-15A, gpr-158, asic-1, pfk-1.1, F52A8.3, nlp-9, lin-15B, zyx-1, mfsd-6, gpc-2, nep-21, nlp-71, madd-4

Genes expressed here: enriched, WBPaper00066550 (185):
acox-1.5, acr-15, acs-2, B0361.4, bar-1, ben-1, bug-1, C01F1.6, C04E6.7, C08G9.1, C09G1.4, C11H1.7, C18A11.1, C26D10.6, C44B11.6, C44H4.6, C47E12.12, C47E8.3, C54G7.1, cal-2, calm-1, ccep-135, cdh-1, cest-19, cla-1,
clh-2, cls-3, cnnm-3, crb-3, cutl-17, cutl-19, D2085.7, dmsr-4, dmsr-5, dnj-5, dop-3, egl-10, egl-30, ercc-1, F02A9.1, F02A9.7, F08F3.1, F13E9.11, F14B6.2, F19C6.3, F26A3.4, F26F12.3, F29B9.12, F35H12.1, F36G3.2,
F39E9.7, F43G6.4, F46C8.3, F47F2.1, F47G4.4, F54E4.3, F57B1.5, F57B7.2, F58F9.1, F59B8.1, far-1, far-2, feh-1, flp-16, frpr-13, gcy-12, glb-2, glb-7, gnrr-4, gta-1, H10E21.5, H35B03.1, hecw-1, hum-1, ina-1,
K01F9.2, K03H6.5, K09E4.4, K11H12.7, kin-1, kvs-1, kvs-2, lact-5, lelo-2, lgc-46, lgc-57, linc-25, linc-35, lron-3, M03E7.1, M03F8.6, marc-5, mbl-1, mca-3, mgl-3, mig-1, nca-2, ncam-1, ncx-2, nep-11,
nlp-14, npr-37, npr-43, nssp-11, nssp-19, nssp-20, nssp-57, nssp-70, pck-2, pde-4, pdfr-1, pezo-1, pfkb-1.2, phac-1, pmp-3, pqn-52, prk-1, pxd-1, R04E5.8, R13H4.5, ret-1, rfip-1, rgs-4, rpl-17, rpy-1,
rskd-1, sax-7, sca-1, seb-3, slc-17.2, slo-2, sng-1, sos-1, sto-6, sulp-2, syg-2, T02E1.8, T05H10.8, T10C6.7, T13H5.1, T14B4.8, T15B12.1, T19C4.5, T23F2.3, T28B8.1, tag-180, tag-68, tbc-17, tlk-1, tlp-1,
tns-1, tol-1, tpst-1, tre-2, trhr-1, trp-1, ttbk-7, twk-13, twk-35, twk-40, twk-7, unc-112, unc-2, unc-53, unc-54, unc-58, unc-77, vab-1, vab-23, vab-8, vab-9, W02B8.1, W06F12.2, Y18H1A.18, Y32F6A.4,
Y46D2A.1, Y53F4B.45, Y54E2A.10, Y67D8C.9, Y76B12C.9, Y97E10C.1, zig-10, ZK1320.13, zoo-1, ztf-26
